Organism: Homo sapiens
Source: Enrichr library Rummagene signatures
Set type: gene sets mined from supplementary tables of open-access papers
Resource: https://rummagene.com/

Labelled up (643):
PSMC5, PLAUR, CLTC, RABAC1, SPART, ZYX, JUP, EDAR, SUPT5H, HOXB9, REEP5, H4C12, HFE, CAV1, SNTB1, LIN37, B2M, FHL1, PHTF1, ARHGAP5, SMURF1, PSRC1, COPS5, B4GALT5, FOS,
PLAU, PPP1R9A, IKBKB, DTNB, SREBF2, GANAB, USF1, HMGB2, H1-1, DES, HDAC4, MTERF1, TNNI2, SMAD2, GNAI3, FAF1, VASN, SMAD7, GSTM3, IL6ST, ACVR1B, IBTK, ERBB2, NUSAP1, PGM3,
PCNA, SMAD3, PIN1, GZMA, TSC2, CTBP1, CD1D, SCAF4, MTHFS, RPL24, INHA, BAX, NFIL3, PRSS23, BMP7, ENG, CKS1B, RNF11, LMCD1, MDC1, CSNK2A2, ORC2, TRAF2, SNTA1, ZBTB41,
ANAPC4, GRB2, NR1H3, NUCB1, GART, MAPK8, CXCR2, UBR4, CCNB1, PRMT3, UHRF2, CEBPG, MLH3, LILRB5, DYNLL1, SCN5A, ECHS1, AOX1, CDK5, OASL, PTGIS, ATF2, VMA21, PRMT1, METTL18,
ITGB2, SKIL, TERF1, ITGB3BP, NFATC1, BATF3, LRFN1, TAPBP, BRME1, DDR1, SCAF8, MPDZ, ATP4B, CENPN, LNX1, SDHB, HMGB1, FCGRT, FADD, H4C2, NEBL, INHBB, STXBP2, DAZAP2, KLK7,
COMT, DGCR2, SPTLC1, TERF2, NECTIN2, CEP70, VPS29, ADCY5, NUDC, NFYA, H4C13, PSAP, TCAP, P2RX7, PLA2G4A, PIGR, IRF4, ACVRL1, HNRNPA1L3, COPS7A, VHL, CTSA, TNFRSF1B, POU2F2, STAT1,
SNAP23, TNFRSF13B, SMAD1, CTNNB1, RNF111, PSMA3, MON1A, AKAP13, ERBIN, SYNJ2BP, TUBB2B, TAP1, IER3IP1, SF1, EHD2, ISG15, SRGN, ANXA4, USP15, TGFBR1, GNAQ, KLF5, H4C15, NR1H2, RELA,
CKB, PPL, UBR1, EGR1, NOMO3, XPC, CDK7, BAG1, INHBA, FAN1, CREB1, H4C4, FYN, TRIM33, CEBPA, CLTA, HDLBP, ACTN4, CXCR1, EEF1A1, GRIK5, ID3, EIF2AK2, H4C5, COPS2,
CDK3, CKS2, CBX8, ACVR1, ARHGEF12, CANX, KLF6, SMURF2, TYK2, NEB, CREB3, IRF2, LAPTM5, DNAJB6, APP, SARS1, TXNIP, SAE1, HSPH1, TRAPPC2, ARG2, ANXA3, SAMHD1, DLG2, PSME3,
EGR2, CYP1B1, SWAP70, CTSB, CD226, BAG6, LILRA1, H4C8, IGF1R, GOT2, NFYB, PACSIN2, BMP6, ITGAM, CSDE1, CTTN, LRP1, RANBP3, RUNX3, ATXN10, IRF1, H1-5, AHR, MAGI2, TNFRSF17,
FHL2, HDAC1, LDHB, HAUS5, TFAP4, H4C14, CCM2, RAP1BL, H4C9, JAK1, YWHAZ, TMEM139, TTN, ARHGEF1, RHPN2, PRKCG, SIRT7, GZMH, PGR, PSMA6, CBR1, CD200, UBQLN2, PVR, BATF,
ACVR2B, IRF8, DTNBP1, GSK3B, HIRA, IGSF21, H4C1, EFNB1, FAP, KRT1, CDC20, UBC, SRC, KLRD1, NIPSNAP1, LEF1, NARS1, PSMD1, RBL1, DAB2, VTN, NINL, CEBPD, NEK3, FLOT1,
CDKN1B, LILRA6, RNF123, PRPF8, MRPL19, UIMC1, CDKN1A, VCL, SF3A2, PRKN, POU5F1B, DCAF6, CDKN1C, RAG1, RIN3, TUFM, EIF3E, DDIT3, PSMA2, CTNND1, CDC6, TPP2, CAMP, TP63, FGR,
CD200R1L, MLH1, CUEDC1, CCNA2, PARP1, PABPC1, BMP2, HUS1, EP300, AIMP1, TAP2, GDF5, LIN7B, SPRTN, SUMO1, PPARA, SDHAF2, TSPAN15, EIF3L, DUSP21, CD40, PPP1R16A, EGFR, TNNI3, SPACDR,
CHAF1A, UBB, RUNX2, EDA, RNF213, RBX1, IMPDH2, MYOZ1, PGC, IGSF1, UBE2L5, ATP5F1B, ESR1, CDC42, XPO7, DAXX, NFKB1, SACS, CDK6, GMEB1, WDR74, KLRC4, APOA1, VDR, CCAR1,
TP53, RAD23A, TGM2, LYN, NOMO2, ALB, HNF4A, AKT1, RAB2A, WDHD1, ARFGAP1, SFT2D1, PRKCA, RHPN2P1, COL17A1, ATF1, CENPQ, CLDND1, SEC23A, FZD5, RAD21, CDK4, MRPL2, HIPK2, MLF1,
PARD6A, MAPRE1, FZR1, MSN, PCGF2, PSMD4, LILRB2, TFPI2, NOMO1, CENPU, STX12, XRCC6, DLG3, NOTCH2, COPB2, LHFPL2, CALM3, SUMO2, BBS10, A2M, ZNF292, PRC1, RHOA, AXIN1, UGP2,
LILRA3, PCBP1, TNFSF13B, SP1, NUCLEOLIN, KRT18, DYRK1A, HCK, CALU, UXT, CENPM, TRAF6, AR, SEZ6L2, SMAD5, UBE2D1, MEX3B, EIF3F, NDUFA1, EEF1G, ATG5, CDK1, CTSG, ANXA11, SQSTM1,
HSPB1, ACVR2A, ARID4A, HDAC3, H4C16, SNX16, SKP2, SGTA, GIT1, NR3C1, CSNK1A1, GFI1, STAMBP, MAPK15, H4C6, TGFBR2, ZNF579, COPS6, MSH4, GNA15, KLRC1, EEF1A1P5, ITGB4, GDE1, PGD,
DST, ACBD3, HNRNPA1L2, MYBPC3, FAM76A, ATF6, RCL1, ETV4, RUVBL2, TNFSF13, STX4, ACOX3, E2F4, TNFRSF13C, SMAD6, BPGM, TBC1D19, CENPO, SPEN, ABCB1, TNPO3, LTA4H, OXCT1, NEDD4, PTGS2,
FLNB, LIG1, AP2B1, CDC27, IGF2R, ACTA1, PFN2, CTBP2, PRF1, POU5F1, RAP1B, PSMD6, TFAP2A, CREB3L1, H4C11, BRCA1, PRKCB, KLK5, CREBBP, NEK1, BIRC2, USF2, IFT54, UBQLN4, CHD3,
MCM3, ZBTB48, E2F1, LCOR, UBE2L3, TNFAIP6, OS9, RPA1, ACTN1, GFM1, UTRN, TRIM28, RGS2, PRKCSH, HGS, LIN54, NUDT21, CXCL2, CUL3, ID1, PRKG1, PABPC3, MEX3C, HNRNPA1, TBCA,
GMPS, SET, BHLHE40, TXNDC17, ABCA1, CDK2, CEBPB, HSPA8, CXCL3, ACAT1, KAT2B, EIF1B, TRAF4, ORC1, PRTN3, HMGA1, PPP1CC, PLOD2, KNG1, ABRAXAS2, SPI1, PPP1CA, MEX3A, RBL2, MRPL41,
LILRB1, GZMB, FBXO6, CD8A, SELENBP1, TNNT1, SNRNP70, POLR1H, FBXL15, CREM, CDT1, RNF20, H4C3, BRCA2, GAPDH, SETSIP, IKBKG, UBL4A, PLK1, CTNNAL1, CEP126, LILRA2, REL, CXCL1, YWHAG,
CUL1, KLK8, ONECUT1, RB1, SNTB2, DNPEP, CTPS1, TFRC, RLIM, FLNC, PTPN12, UNC119, NFKB2, PICK1, DR1, CEL, HNRNPA0, USP37, CUL4A, CRMP1, UBE2D3, PSMB4, JUN, ARHGEF11, SURF2,
PCLAF, POLR2A, FARSB, LILRA4, SP3, ELAVL1, CREB3L3, UGGT1, DYRK1B, COPS3, ELANE, CENPP, CD200R1, HDAC6, GNAS, PITX3, FEN1, FN1

Set: PMC10019710-pone.0281637.s004.xlsx-RA Up Hub genes-Label
Study: PMC10019710
